NAC057 binding targets
Arabidopsis thaliana, Plant Cistrome DAP-seq (O'Malley et al. 2016)

Family: NAC
Product: NAC domain containing protein 57
GEO sample: GSM1925556
Assay: DAP-seq on native, methylated leaf genomic DNA
Peaks: 4749
Target rule: peak summit from 1,000 bp upstream to 200 bp downstream of the gene start

Genes with a peak near their start (1327):
A7, AAC3, AAE15, AARE, ABAP1, ABC4, ABCA3, ABCA7, ABCA8, ABCB17, ABCB3, ABCC10, ABCI16, ABCI9, ABO6, ACHT3, ACR8, ACS8, ACX5, ADF5, AGL101, AGL103, AGL50, AGL51, AGL83,
AGL89, AGL97, AIG1, AIP3, AIRP1, AIRP2, AKR4C8, AL7, ALDH3H1, ANAC087, ANNAT4, ANX2, AO1, AOX1B, APK2A, APX3, APX6, ARI10, ARI12, ARI9, ASL1, ASN3, AT1G01170, AT1G01180, AT1G01390,
AT1G01453, AT1G01630, AT1G02540, AT1G02550, AT1G02570, AT1G02670, AT1G03660, AT1G03670, AT1G03740, AT1G03960, AT1G03990, AT1G04340, AT1G04380, AT1G05990, AT1G06148, AT1G06645, AT1G06923, AT1G07190, AT1G07450, AT1G07460, AT1G08040, AT1G08125, AT1G08340, AT1G08790, AT1G09170,
AT1G09370, AT1G09400, AT1G09410, AT1G09820, AT1G09880, AT1G10050, AT1G10090, AT1G10800, AT1G10810, AT1G11240, AT1G11510, AT1G11520, AT1G11684, AT1G11800, AT1G11860, AT1G12850, AT1G12855, AT1G12960, AT1G13200, AT1G13640, AT1G13920, AT1G14270, AT1G15450, AT1G15860, AT1G16560,
AT1G16770, AT1G16905, AT1G17620, AT1G17910, AT1G18486, AT1G18490, AT1G18960, AT1G19020, AT1G19390, AT1G20120, AT1G20240, AT1G20520, AT1G20920, AT1G21340, AT1G21470, AT1G21528, AT1G21529, AT1G21790, AT1G22080, AT1G22660, AT1G23040, AT1G23250, AT1G23510, AT1G23520, AT1G23530,
AT1G23560, AT1G23710, AT1G24420, AT1G24430, AT1G24580, AT1G26390, AT1G26400, AT1G26410, AT1G26430, AT1G26650, AT1G26730, AT1G26800, AT1G26970, AT1G27050, AT1G27260, AT1G27270, AT1G27700, AT1G27990, AT1G28000, AT1G28610, AT1G28700, AT1G29020, AT1G29025, AT1G29100, AT1G29200,
AT1G29210, AT1G29465, AT1G29640, AT1G29720, AT1G30350, AT1G30660, AT1G30670, AT1G30680, AT1G30910, AT1G31550, AT1G31720, AT1G32250, AT1G32470, AT1G32910, AT1G32920, AT1G33530, AT1G33925, AT1G34050, AT1G34420, AT1G34490, AT1G34570, AT1G34575, AT1G35330, AT1G35350, AT1G35420,
AT1G42980, AT1G43600, AT1G43610, AT1G43630, AT1G44180, AT1G47885, AT1G48190, AT1G48195, AT1G48400, AT1G48510, AT1G48970, AT1G49110, AT1G49390, AT1G49900, AT1G50070, AT1G50100, AT1G50575, AT1G50680, AT1G50690, AT1G50870, AT1G50890, AT1G51120, AT1G52220, AT1G52430, AT1G52450,
AT1G52780, AT1G53550, AT1G53625, AT1G53705, AT1G53815, AT1G53820, AT1G53930, AT1G54220, AT1G55040, AT1G56400, AT1G57565, AT1G58037, AT1G58120, AT1G58122, AT1G58170, AT1G59453, AT1G60240, AT1G60380, AT1G60505, AT1G60750, AT1G61360, AT1G61470, AT1G61610, AT1G61880, AT1G62150,
AT1G62160, AT1G62170, AT1G62690, AT1G62820, AT1G63100, AT1G63340, AT1G63530, AT1G63535, AT1G64010, AT1G64020, AT1G64107, AT1G64563, AT1G64910, AT1G65130, AT1G65140, AT1G65150, AT1G65170, AT1G65570, AT1G66130, AT1G66660, AT1G66920, AT1G66930, AT1G66940, AT1G67000, AT1G67020,
AT1G67520, AT1G67855, AT1G67856, AT1G68730, AT1G69480, AT1G69630, AT1G69790, AT1G69860, AT1G70420, AT1G70550, AT1G71280, AT1G71290, AT1G71370, AT1G71940, AT1G72620, AT1G72760, AT1G72800, AT1G73340, AT1G74410, AT1G74610, AT1G74620, AT1G74820, AT1G74870, AT1G74910, AT1G75090,
AT1G75260, AT1G75290, AT1G75860, AT1G75870, AT1G76770, AT1G76780, AT1G76892, AT1G77480, AT1G77730, AT1G77932, AT1G78190, AT1G78520, AT1G78720, AT1G78820, AT1G78940, AT1G78990, AT1G79030, AT1G79480, AT1G80150, AT1G80230, AT1G80245, AT1G80250, AT1G80320, AT2G01023, AT2G02410,
AT2G02890, AT2G02900, AT2G02970, AT2G03010, AT2G03250, AT2G03565, AT2G03610, AT2G04066, AT2G05330, AT2G05360, AT2G05420, AT2G05430, AT2G05600, AT2G06908, AT2G07213, AT2G08986, AT2G11778, AT2G13630, AT2G14500, AT2G15128, AT2G15130, AT2G15300, AT2G15325, AT2G15880, AT2G16810,
AT2G17710, AT2G17740, AT2G18193, AT2G18330, AT2G18340, AT2G18720, AT2G18721, AT2G18860, AT2G19410, AT2G19920, AT2G20030, AT2G20360, AT2G20720, AT2G20760, AT2G20805, AT2G20970, AT2G21220, AT2G21760, AT2G21980, AT2G22580, AT2G22650, AT2G22660, AT2G23400, AT2G23834, AT2G24370,
AT2G24380, AT2G24390, AT2G24410, AT2G24420, AT2G25330, AT2G26490, AT2G27410, AT2G27505, AT2G27730, AT2G27740, AT2G29040, AT2G29220, AT2G29250, AT2G29300, AT2G29360, AT2G29780, AT2G29790, AT2G29800, AT2G29820, AT2G29870, AT2G29930, AT2G30505, AT2G30942, AT2G31345, AT2G31410,
AT2G31725, AT2G32050, AT2G32070, AT2G32130, AT2G32600, AT2G32820, AT2G33090, AT2G33300, AT2G33855, AT2G34030, AT2G34170, AT2G34380, AT2G34540, AT2G34890, AT2G35420, AT2G35430, AT2G37470, AT2G37660, AT2G38100, AT2G38150, AT2G38350, AT2G38790, AT2G39855, AT2G40450, AT2G40860,
AT2G41150, AT2G41415, AT2G41473, AT2G42300, AT2G42910, AT2G43700, AT2G43930, AT2G43960, AT2G44360, AT2G44390, AT2G44400, AT2G44930, AT2G45040, AT2G46170, AT2G47560, AT2G47880, AT3G01030, AT3G01085, AT3G01190, AT3G01202, AT3G02100, AT3G02590, AT3G02650, AT3G02670, AT3G03510,
AT3G03847, AT3G03852, AT3G04150, AT3G04200, AT3G05150, AT3G05327, AT3G05350, AT3G05746, AT3G05905, AT3G06220, AT3G06640, AT3G06780, AT3G07570, AT3G07820, AT3G07830, AT3G08520, AT3G09320, AT3G09540, AT3G09550, AT3G10320, AT3G10680, AT3G10986, AT3G11350, AT3G11380, AT3G11385,
AT3G11560, AT3G11770, AT3G12190, AT3G12420, AT3G12502, AT3G12540, AT3G12850, AT3G12860, AT3G13230, AT3G13600, AT3G14855, AT3G14970, AT3G15040, AT3G15290, AT3G15770, AT3G15960, AT3G16350, AT3G16510, AT3G16851, AT3G17530, AT3G18120, AT3G18170, AT3G18670, AT3G18680, AT3G19230,
AT3G19235, AT3G19240, AT3G19508, AT3G19615, AT3G19790, AT3G20200, AT3G20220, AT3G20710, AT3G20720, AT3G20850, AT3G20978, AT3G21120, AT3G21130, AT3G21338, AT3G21570, AT3G21650, AT3G21781, AT3G21790, AT3G22030, AT3G22440, AT3G22690, AT3G22720, AT3G22723, AT3G24250, AT3G25550,
AT3G25590, AT3G25960, AT3G26140, AT3G26580, AT3G26880, AT3G26910, AT3G27030, AT3G27865, AT3G28510, AT3G28570, AT3G28610, AT3G29300, AT3G30705, AT3G30805, AT3G43750, AT3G43850, AT3G44006, AT3G44755, AT3G44760, AT3G44780, AT3G45330, AT3G45390, AT3G45510, AT3G45540, AT3G45670,
AT3G45760, AT3G45965, AT3G46050, AT3G46260, AT3G46800, AT3G46870, AT3G46890, AT3G46901, AT3G46920, AT3G46930, AT3G47180, AT3G47660, AT3G48020, AT3G48210, AT3G48450, AT3G49051, AT3G49305, AT3G49970, AT3G50290, AT3G50400, AT3G50674, AT3G50751, AT3G50835, AT3G51320, AT3G51325,
AT3G51360, AT3G52285, AT3G52320, AT3G52330, AT3G52345, AT3G52350, AT3G53040, AT3G53294, AT3G53320, AT3G53490, AT3G53550, AT3G53810, AT3G54000, AT3G54130, AT3G54290, AT3G55650, AT3G55920, AT3G56410, AT3G56510, AT3G57460, AT3G57790, AT3G57850, AT3G57950, AT3G58020, AT3G58210,
AT3G58220, AT3G58250, AT3G58340, AT3G58400, AT3G58420, AT3G58820, AT3G58877, AT3G59110, AT3G59240, AT3G59455, AT3G59840, AT3G60050, AT3G60070, AT3G60075, AT3G60080, AT3G60110, AT3G60328, AT3G60410, AT3G60560, AT3G60966, AT3G61035, AT3G61300, AT3G61389, AT3G61720, AT3G62850,
AT3G63003, AT3G63006, AT3G63290, AT3G63320, AT3G63360, AT4G00560, AT4G00780, AT4G01760, AT4G01810, AT4G02230, AT4G02760, AT4G02870, AT4G03290, AT4G04690, AT4G04980, AT4G05240, AT4G05260, AT4G05265, AT4G05270, AT4G05380, AT4G05494, AT4G05540, AT4G07932, AT4G08280, AT4G08351,
AT4G08730, AT4G08740, AT4G09100, AT4G09120, AT4G09130, AT4G09940, AT4G09970, AT4G10010, AT4G10430, AT4G10507, AT4G10820, AT4G11700, AT4G11910, AT4G12065, AT4G12190, AT4G12731, AT4G12735, AT4G12940, AT4G13220, AT4G13500, AT4G13680, AT4G13840, AT4G14225, AT4G14530, AT4G14615,
AT4G15040, AT4G15810, AT4G15820, AT4G16095, AT4G16355, AT4G16530, AT4G16930, AT4G17210, AT4G17260, AT4G17560, AT4G17713, AT4G17780, AT4G17990, AT4G18100, AT4G18920, AT4G19360, AT4G19580, AT4G19820, AT4G21250, AT4G21260, AT4G22265, AT4G22754, AT4G23510, AT4G23580, AT4G24170,
AT4G25070, AT4G25290, AT4G25740, AT4G26350, AT4G26480, AT4G26483, AT4G26582, AT4G28150, AT4G28160, AT4G28330, AT4G28430, AT4G28460, AT4G29030, AT4G29710, AT4G29905, AT4G30030, AT4G30050, AT4G30310, AT4G30650, AT4G30872, AT4G31070, AT4G31170, AT4G31330, AT4G31460, AT4G31615,
AT4G31620, AT4G32080, AT4G32785, AT4G32790, AT4G33150, AT4G33170, AT4G33970, AT4G34215, AT4G34220, AT4G34330, AT4G34930, AT4G35030, AT4G35670, AT4G36420, AT4G36610, AT4G36790, AT4G37170, AT4G37175, AT4G37409, AT4G37510, AT4G37710, AT4G37860, AT4G38540, AT4G38552, AT4G38560,
AT4G38870, AT4G39290, AT4G39300, AT4G39345, AT4G39530, AT4G39670, AT4G40085, AT5G01070, AT5G01150, AT5G01320, AT5G01881, AT5G02385, AT5G02460, AT5G03450, AT5G03452, AT5G03668, AT5G03930, AT5G04000, AT5G04267, AT5G05230, AT5G05750, AT5G05880, AT5G05900, AT5G05910, AT5G07090,
AT5G07600, AT5G07610, AT5G08250, AT5G09560, AT5G09770, AT5G10210, AT5G10660, AT5G11820, AT5G11830, AT5G11990, AT5G12300, AT5G13340, AT5G13350, AT5G14011, AT5G14890, AT5G14990, AT5G16360, AT5G16420, AT5G16920, AT5G17980, AT5G18090, AT5G18850, AT5G18910, AT5G18920, AT5G18970,
AT5G19850, AT5G20440, AT5G20885, AT5G22190, AT5G22850, AT5G23390, AT5G24040, AT5G24080, AT5G24879, AT5G24880, AT5G24940, AT5G25102, AT5G25320, AT5G25330, AT5G25340, AT5G25430, AT5G25470, AT5G25840, AT5G26100, AT5G26114, AT5G26130, AT5G26300, AT5G27945, AT5G28320, AT5G29210,
AT5G33370, AT5G35631, AT5G35640, AT5G35660, AT5G35950, AT5G37050, AT5G37140, AT5G37210, AT5G37220, AT5G37320, AT5G38250, AT5G38270, AT5G38386, AT5G38390, AT5G38396, AT5G38490, AT5G38610, AT5G39230, AT5G39390, AT5G39460, AT5G39480, AT5G40690, AT5G40880, AT5G41774, AT5G41780,
AT5G42010, AT5G42203, AT5G42490, AT5G42850, AT5G43390, AT5G43450, AT5G43460, AT5G43520, AT5G44345, AT5G44375, AT5G44550, AT5G44960, AT5G46105, AT5G46490, AT5G46530, AT5G46640, AT5G47306, AT5G48510, AT5G48690, AT5G48710, AT5G49320, AT5G49350, AT5G50230, AT5G51110, AT5G51260,
AT5G52270, AT5G52330, AT5G52420, AT5G52480, AT5G52490, AT5G52780, AT5G52990, AT5G53260, AT5G53490, AT5G53635, AT5G53680, AT5G53700, AT5G53960, AT5G54010, AT5G54130, AT5G54370, AT5G55055, AT5G55060, AT5G55150, AT5G55450, AT5G55840, AT5G55980, AT5G56400, AT5G56520, AT5G56560,
AT5G56690, AT5G56980, AT5G57080, AT5G57345, AT5G57510, AT5G57760, AT5G57960, AT5G57970, AT5G58412, AT5G59540, AT5G60000, AT5G60060, AT5G60070, AT5G60080, AT5G60520, AT5G61510, AT5G62865, AT5G62970, AT5G63690, AT5G64110, AT5G64500, AT5G64780, AT5G65130, AT5G65305, AT5G67410,
AT5G67540, AT5G67640, ATBRXL2, ATL1F, ATL63, ATOEP16-4, ATUBC2-1, BAG2, BAP2, BASL, BCS1, BG3, BGAL9, BGLU46, BGLU5, BHLH100, BHLH101, BIP3, BLH11, BOR5, BPS3, BRH1, BSK3, BUB3.2, BZIP49,
C/VIF1, CA2, CAM3, CASP5, CAT9, CAX6, CB5-C, CBL7, CBSX3, CCL, CDC20.5, CDC25, CDG1, CDKC;1, CEN2, CHI, ChiC, CHLM, CID13, CIPK17, CIPK18, CIPK19, CKS, CLE10, CLE16,
CLE9, CLL1, CNGC15, CNGC16, COBL10, CPK16, CPK20, CPK26, CPK29, CPK31, CPL5, cPT5, cPT9, CRD1, CRF8, CRK12, CRK13, CRK14, CRK16, CRK36, CRK8, CRL, CRR28, CSLB01, CSLB02,
CYC1BAT, CYCA3;3, CYCD7;1, CYP702A3, CYP706A7, CYP709B2, CYP710A1, CYP710A3, CYP718, CYP71B34, CYP71B38, CYP71B9, CYP76C2, CYP76C4, CYP86C1, CYP86C2, CYP86C3, CYP88A3, CYP96A1, CYP96A11, CYP96A14P, CYP96A2, CYP96A5, CYP96A8, CYSA,
CYSB, DAZ2, DBE1, DBR1, DCAF1, DEG3, DGAT3, DGS1, DJ1A, DLAH, DOX1, DPD1, DRH1, DRP4A, DRT112, DUO3, E13L3, EBS3, EC1.2, EC1.3, EDA36, EIR1, EMB1270, EMB2217, EMB2271,
EMB2423, emb2731, EMB3006, EMF1, ENDO5, ENODL9, EPR1, ERF2, ERL1, ESP, EXO70H1, EXPA10, FAB1B, FAD5, FDM3, FHY1, FIP2, FKBP13, FLS5, FRA1, G18F, G3Pp2, G3Pp3, GAD5, GATA23,
GCL2, GER1, GEX1, GFAT, GGPS2, GH9B16, GLTP1, GLYI8, GNA1, GSL09, GSNAP, GSTF12, GSTF4, GSTU14, GSTU2, GSTU7, GTE3, HA8, HAI1, HB2, HCD1, HCF173, HDG7, HDH, HEMA2,
HEMA3, HEMB1, hemf2, HGO, HIR2, HIS1-3, HO4, HOL2, HSBP, IAA18, IAA29, ICK1, IDA, IDH-IV, ILL5, ILR2, IPT2, IQD3, IRX3, JAC1, KAC2, KLCR1, KPL, LAS, LCR38,
LCR76, LIN2, LOG5, LPLAT2, LpxD1, LRX1, LTL1, LUL2, MAP1B, MAP2B, MAP65-2, MAP65-8, MAP65-9, MBD4, MC5, MEB1, MEE48, MEF18, MES10, MGD1, MGP4, MIF3, MIOX2, MIR156h, MIR172d,
MIR822, MIR847, MKK8, ML3, MLO13, MLP168, MOP10, MPK1, MPK20, MS2, MYB119, MYB120, MYB49, MYB64, NAC006, NAC010, NAC023, NAC024, NAC042, NAC052, NAC053, NAC073, NAC083, NACA5, NAP7,
NAT7, NDP1, Nek7, NF-YB3, NFD4, NHL25, NTL, OFP17, OFP3, OFP4, OPT5, OTP86, PAB1, PANC, PAP1, PAP28, PDE247, PDK1, PDLP8, PERK11, PERK14, PERK5, PEX11D, PHB5, PHE1,
PHOT1, PI, PIF7, PIMT2, PIPK11, PIRL3, PKS1, PKS2, PLL5, PLSP1, PMT1, PPa3, PPa5, PPR336, PRA1.B4, PRA7, PRA8, PRMT10, PSAH2, PSF2, PSKR2, PTAC16, PTEN1, PTR5, PUB15,
PUM21, PUM22, PUP6, PUR7, PYD4, RAB28, RABB1a, RALFL19, RALFL20, RBCS2B, RBL4, RBOHB, REM22, RFC1, RHS14, RIC5, RKD2, RKD4, RLM1, RLP20, RLP30, RLP36, RLP55, RLP7, ROPGEF10,
ROPGEF9, RPB5E, RPD1, RPL24A, RPS17, RR16, RR17, RR18, RR20, RTFL11, RTFL9, RTM3, RUG3, RUXF, SAL2, SAMBA, SAUR20, SAUR26, SCE1, scpl28, SCRL23, SDH1-2, SEC15A, SGR2, SIS3,
SK13, SK21, SK42, SKIP5, SLK2, smB, SmD3, SPL5, SPP2, SPPL5, SQS2, SRF4, SRO3, SRP2, STP6, SUC6, SUC7, SUC9, SVL4, SYP112, SYTD, TAPX, TBL19, TBL43, TET13,
TET14, THH1, TIL, TIM17-1, TPR13, TPX1, TPX2, TRFL4, TRM14, TRM6, TRP1, TRXF2, TSO1, TTL4, TUB4, TY1, U1A, U6-29, UBC29, UBC30, UBP18, UBP1B, UBQ11, UGD2, UGE3,
UGT71C4, UGT73C6, UGT73D1, UGT74B1, UGT76C1, ULI3, UXS3, VAG2, VEL1, VSR5, WAK5, WIH3, WOX10, WRKY20, XIC, XIE, XIP1, XLG2, XTH17, XTH18, XTH19, XTH21, XTR6, XYLT, YKT61,
YSL2, YUC8
